Organism: Mus musculus
Source: MSigDB 2026.2.Mm, Mammalian Phenotype Ontology

Members (24):
- Alpk3 (alpha-kinase 3)
- Ate1 (arginyltransferase 1)
- Bcar1 (breast cancer anti-estrogen resistance 1)
- Bin1 (bridging integrator 1)
- Calr (calreticulin)
- Cap2 (cyclase associated actin cytoskeleton regulatory protein 2)
- Chd4 (chromodomain helicase DNA binding protein 4)
- Esr2 (estrogen receptor 2 (beta))
- Hdac2 (histone deacetylase 2)
- Hey2 (hairy/enhancer-of-split related with YRPW motif 2)
- Lmod2 (leiomodin 2 (cardiac))
- Mybpc3 (myosin binding protein C, cardiac)
- Myh6 (myosin, heavy polypeptide 6, cardiac muscle, alpha)
- Myl7 (myosin, light polypeptide 7, regulatory)
- Mypn (myopalladin)
- Nppb (natriuretic peptide type B)
- Prickle1 (prickle planar cell polarity protein 1)
- Rangrf (RAN guanine nucleotide release factor)
- Tmod1 (tropomodulin 1)
- Tnni3 (troponin I, cardiac 3)
- Ttn (titin)
- Vcl (vinculin)
- Vegfa (vascular endothelial growth factor A)
- Xirp1 (xin actin-binding repeat containing 1)

Gene list: MP_ABNORMAL_MYOCARDIAL_FIBER_MYOFIBRIL_MORPHOLOGY
any structural anomaly in the contractile element built from repetitive assembly of sarcomeres of mature cardiac muscle; a long, highly organized bundle of actin, myosin, and other proteins that contracts by a sliding filament mechanism
Exact source: MP:0014730
